Organism: Homo sapiens
Source: miEAA, miRWalk GO mature

microRNAs (8):
- hsa-miR-124-3p
- hsa-miR-128-3p
- hsa-miR-132-3p
- hsa-miR-142-3p
- hsa-miR-26b-5p
- hsa-miR-32-5p
- hsa-miR-3200-3p
- hsa-miR-335-5p

microRNA set: GO0007340 acrosome reaction
